Organism: Caenorhabditis elegans
Source: Gene Ontology annotations
Aspect: molecular function
Evidence codes: IBA biological aspect of ancestor; IEA electronic annotation

Genes annotated directly (1):
- paic-1: enables, IEA; IBA

GO term: phosphoribosylaminoimidazolesuccinocarboxamide synthase activity
Catalysis of the reaction: 5-amino-1-(5-phospho-D-ribosyl)imidazole-4-carboxylate + L-aspartate + ATP = (2S)-2-[5-amino-1-(5-phospho-beta-D-ribosyl)imidazole-4-carboxamido]succinate + ADP + 2 H+ + phosphate.
Identifier: GO:0004639
Parent terms: is a acid-amino acid ligase activity
